Disease: myoclonic-atonic epilepsy
Species: Mus musculus
Database: Alliance of Genome Resources disease annotations
Description: An generalized epilepsy characterized by onset of multiple seizure types in the first few years of life and associated with poor prognosis. Affected individuals have cognitive regression and intellectual disability and that has material basis in heterozygous mutation in the SLC6A1 gene on chromosome 3p25.
Identifier: DOID:0060475
Synonyms: childhood onset epileptic encephalopathy; early life seizures; early onset epileptic encephalopathy; EEOC; ELS; EPILEPSY WITH MYOCLONIC ATONIC SEIZURES
Parent terms: is a autosomal dominant disease; is a visual epilepsy; is a Myoclonic Epilepsies; is a Idiopathic Generalized Epilepsy
Evidence codes: IEA electronic annotation

Associated genes (10):
- Chd2 (chromodomain helicase DNA binding protein 2): implicated via orthology, IEA based on chd2 (Dre)
- Fmr1 (fragile X messenger ribonucleoprotein 1): marker via orthology, IEA based on Fmr1 (Rno)
- Robo1 (roundabout guidance receptor 1): implicated via orthology, IEA based on robo1 (Dme)
- Robo2 (roundabout guidance receptor 2): implicated via orthology, IEA based on robo1 (Dme)
- Robo3 (roundabout guidance receptor 3): implicated via orthology, IEA based on robo1 (Dme)
- Slc25a10 (solute carrier family 25 (mitochondrial carrier, dicarboxylate transporter), member 10): implicated via orthology, IEA based on DIC1 (Sce)
- Slc6a1 (solute carrier family 6 (neurotransmitter transporter, GABA), member 1): implicated via orthology, IEA based on SLC6A1 (Hsa)
- Tbc1d24 (TBC1 domain family, member 24): implicated via orthology, IEA based on TBC1D24 (Hsa)
- Vars1 (valyl-tRNA synthetase 1): implicated via orthology, IEA based on VAS1 (Sce)
- Vars2 (valyl-tRNA synthetase 2, mitochondrial): implicated via orthology, IEA based on VAS1 (Sce)
